ATP biosynthetic process
Candida tropicalis MYA-3404, Gene Ontology annotations

The chemical reactions and pathways resulting in the formation of ATP, adenosine 5'-triphosphate, a universally important coenzyme and enzyme regulator.

Identifier: GO:0006754
Synonyms: ATP anabolism; ATP biosynthesis; ATP formation; ATP synthesis
Parent terms: is a nucleoside triphosphate biosynthetic process; is a purine ribonucleotide biosynthetic process; is a purine ribonucleoside triphosphate biosynthetic process; is a ATP metabolic process
Child terms with annotated genes: proton motive force-driven ATP synthesis (9)
Aspect: biological process
Evidence codes: IEA electronic annotation

Genes annotated directly: acts upstream of or within, IEA (10):
CTRG_04268 ENA2 CCC2 CTRG_04991 CTRG_01398 CTRG_04987 PMA1 CTRG_04858 CRP1 PMR1

Further genes annotated to more specific terms (9):
ATP4, ATP1, ATP16, CTRG_00007, ATP20, ATP5, ATP3, ATP7, ATP2
